Organism: Homo sapiens
Source: Harmonizome dataset GeneRIF Biological Term Annotations
Set type: biological term
Association: gene-biological term associations from literature-supported statements describing functions of genes
Measurement: association by literature curation

Genes (51):
IL17A SOX9 TH CTNS SLC45A2 F2RL1 SLC24A5 TP53 TYR TRH HERC2 PTPN11 CNR1 MITF TRPM1 IFNW1 TNF POMC SLC24A4 FRS2 MC1R BLOC1S3 PPARG ABCB6 EGFR
KITLG ECE1 CRB1 PCBD1 TYRP1 RAB27A ATRN AHR NQO1 KRT5 ABCB5 KIT FTL HPS4 EDN1 GPR143 RAB17 CDH3 MIA IRF4 OPRM1 ASIP PMEL OCA2 MLANA
HNF1A

Set: pigmentation
The accumulation of pigment in an organism, tissue or cell, either by increased deposition or by increased number of cells. (Gene Ontology, GO_0043473)
